Organism: Homo sapiens
Source: Enrichr library GO Biological Process 2026
Set type: genes annotated to a Gene Ontology biological process
Resource: http://www.geneontology.org/

Genes (20):
- ANXA1 (annexin A1)
- ITK (IL2 inducible T cell kinase)
- PSMA1 (proteasome 20S subunit alpha 1)
- PSMA2 (proteasome 20S subunit alpha 2)
- PSMA3 (proteasome 20S subunit alpha 3)
- PSMA4 (proteasome 20S subunit alpha 4)
- PSMA5 (proteasome 20S subunit alpha 5)
- PSMA6 (proteasome 20S subunit alpha 6)
- PSMA7 (proteasome 20S subunit alpha 7)
- PSMB1 (proteasome 20S subunit beta 1)
- PSMB10 (proteasome 20S subunit beta 10)
- PSMB11 (proteasome subunit beta 11)
- PSMB2 (proteasome 20S subunit beta 2)
- PSMB3 (proteasome 20S subunit beta 3)
- PSMB4 (proteasome 20S subunit beta 4)
- PSMB9 (proteasome 20S subunit beta 9)
- PTCRA (pre T cell antigen receptor alpha)
- RSAD2 (radical S-adenosyl methionine domain containing 2)
- TNFSF8 (TNF superfamily member 8)
- ZBTB7B (zinc finger and BTB domain containing 7B)

Gene list: Alpha-beta T Cell Differentiation (GO:0046632)
